TG(22:0/20:1(11Z)/20:4(8Z,11Z,14Z,17Z))
Homo sapiens, Harmonizome dataset HMDB Metabolites of Enzymes

Link: http://www.hmdb.ca/metabolites/HMDB46551
Set type: metabolite
Association: protein-metabolite associations by manual literature curation
Measurement: association by literature curation

Genes (34):
P4HB, LIPG, APOA4, MOGAT2, PNPLA4, CPT1A, SLC27A1, DGAT1, LIPC, APOE, LIPE, CD36, APOB, PNLIPRP2, PNLIPRP1, MOGAT3, APOA1, PNPLA3, APOC3, DGAT2, CETP, PNLIP, MGLL, LIPF, CPT2,
MOGAT1, CPT1B, LPL, PLB1, CEL, MTTP, APOA5, CES1, LIPA
